# central nervous system lymphoma

Organism: Xenopus tropicalis
Source: Alliance of Genome Resources disease annotations
Evidence codes: IEA electronic annotation

A hematologic cancer that has material basis in lymphoma located in central nervous system.

Associated genes (4):
- btk (Bruton tyrosine kinase): implicated via orthology, IEA based on BTK (Hsa)
- cd79b (CD79b molecule): implicated via orthology, IEA based on CD79B (Hsa)
- il10 (interleukin 10): implicated via orthology, IEA based on IL10 (Hsa)
- myd88 (myeloid differentiation primary response 88): implicated via orthology, IEA based on MYD88 (Hsa)

Identifier: DOID:3234
Synonyms: microglioma; PCNSL; primary central nervous system lymphoma; primary CNS lymphoma
Parent terms: is a lymphoma; is a central nervous system hematologic cancer
